# RP11-320M16.1

Organism: Homo sapiens
Source: miEAA, NPInter mature

microRNAs (8):
- hsa-miR-144-3p
- hsa-miR-15b-5p
- hsa-miR-16-1-3p
- hsa-miR-195-3p
- hsa-miR-338-3p
- hsa-miR-424-5p
- hsa-miR-497-3p
- hsa-miR-503-3p
